Disease: Joubert Syndrome 27
Species: Mus musculus
Database: Alliance of Genome Resources disease annotations
Description: A Joubert syndrome that has material basis in homozygous or compound heterozygous mutation in the B9D1 gene on chromosome 17p11.
Identifier: DOID:0110996
Synonyms: JBTS27
Parent terms: is a Joubert syndrome; is a intellectual disability
Evidence codes: IEA electronic annotation

Associated genes (1):
- B9d1 (B9 protein domain 1): implicated via orthology, IEA based on B9D1 (Hsa)
